PMC9246109-pbio.3001682.s004.xlsx-deseq TypeIIvsMorula up-Type II Arrested Versus Morula Up-Regulated
Homo sapiens, Enrichr library Rummagene signatures

Study: PMC9246109
Set type: gene sets mined from supplementary tables of open-access papers
Resource: https://rummagene.com/

Labelled up (444):
TTC32, GIT2, SPATC1L, GOLGA7, THOC6, PTER, PCDH10, HBA1, ZCCHC18, PTPRG, SCAMP4, TAF9B, PRRC2A, TTC28, PRMT3, GCC1, ATXN1, H1-0, ANXA3, RPH3AL, PRKCG, FTCD, DAAM2, SDS, ID1,
CENPX, NCBP2AS2, THOC1, KRTAP10-4, RANBP3, BNIP3, PPP2R5C, WDR75, LAD1, TLE6, ERFL, SUPV3L1, CBR4, ZFP36, SNRNP40, SEC22B, MKS1, RAB36, KDM5C, DBH, CTTN, STIP1, HAUS3, NUMB, GBX1,
ATG16L1, SEC22A, SRCAP, MICAL2, RAC2, BPGM, KRTAP10-12, SMN1, TMSB10, TET3, MCOLN1, KMT2D, SUSD6, GDAP1, ARHGAP33, EIF5A, GYG1, SERPINB9, MOK, RIOK2, LIN9, SRPK3, DEPP1, USP11, TENT5C,
GCSH, IPO8, AKTIP, TSPEAR, MYADM, ATP5F1C, PIGY, HMGN2, MAPK8, CARMIL1, CHAMP1, VAMP7, QPCTL, BMP6, NMT1, UFM1, PNMA5, NRBP1, PEX14, XAB2, FPGS, LRRN4, GADD45B, SDC4, AGK,
NCAPG2, PDGFB, ZDHHC8, PSAP, MYBBP1A, PARVG, SLC6A3, SLC12A3, XYLT1, TOM1L1, TTC5, DGCR6L, DPF2, FUZ, BMP15, DCLRE1A, BSG, NLRP9, SEPTIN9, DDX43, UHRF1, MAD2L1BP, AAMP, MAP1LC3A, GRAMD1A,
MLX, HMCES, HBS1L, RTL8C, RABGGTB, SEPTIN6, COPG1, CSRP1, ANKRD13C, NET1, LMF2, CSTF2, HERC6, RTL8B, DLST, PROSER3, ADAR, ADPGK, TECR, RFPL4AL1, KRTAP10-1, SNAI1, YWHAE, DAND5, BCL10,
NKX3-1, MARCHF7, MKRN3, FKBP1A, SYT2, DDA1, ATL2, NRF1, BEST1, GOLGA3, FDFT1, SLX4IP, TMEM128, TRAPPC5, RFPL4B, OAT, KANSL2, SRSF6, PPP1R12B, ABHD2, FAM209B, FKBP1C, DDX12P, RTL8A, ETV3,
MRPL39, WEE2, CTU2, KLC2, HRNR, TEX13C, PAIP1, FAM174C, KRTAP10-8, PPP1R15A, WDTC1, SIRT6, ANK3, ARHGEF9, VAMP2, TMEM134, KRTAP10-6, RAB1C, FSD2, KRTAP10-5, MIDEAS, FLNA, KXD1, LIPE, EEF2,
PHF8, SIGLEC16, USP2, LRRTM4, TRAPPC1, GAB1, MDM2, KLHL7, RNF14, ZCCHC12, RBM42, SMU1, RANBP2, PPP1CB, ORC5, COPS8, TOR2A, CCNJ, KATNAL1, GTF2E1, CFAP157, CDK2AP2, FTH1, CTTNBP2NL, NEDD1,
TFB2M, CHST13, TMEM150B, GRHL1, HSPB1, BTBD2, SULF2, SOHLH2, KPNA7, KLF2, EFCAB10, PEBP4, H1-1, MGAT5B, PIP5K1A, DDX11, JRKL, KHDC4, TUBG2, WDR76, EPN1, DDX11L8, EIF4A1, STEEP1, SDHD,
SLC35G1, TNFRSF12A, KRTAP10-11, DDX59, ZNF880, CAMTA2, ZC3H3, RHOXF1, PRR15, ATXN2L, STON1-GTF2A1L, TM9SF2, PTTG2, FAM13A, SEMA4C, NDOR1, PROSER1, DGCR6, ANKRD53, PNO1, OLAH, KRTAP10-9, WDR74, ZNF296, PRDM10,
ZHX3, L3MBTL1, DDOST, OTX2, ALPG, TSPYL2, DDX47, RIN3, CUL5, CHIC2, RND1, DCAF1, RNF38, DOP1A, GPR50, CACNG7, TFAP4, DLGAP5, GPD2, STON1, EPHX1, AFF1, PHACTR3, ACCSL, PCP4L1,
PIP4K2C, CAP2, USF1, B3GNT2, UBALD1, CFL1, RUNX1, NOL4L, CCDC169-SOHLH2, SLC7A8, RAB1B, AP1S1, FOXN2, RNF122, RFPL3, OR3A1, LAPTM4A, MRPL2, CDC42EP5, DPF1, PTP4A1, SOX13, MED16, ISCU, HSPA4L,
EDRF1, ALPP, HSPA12B, SF3B4, MRTFB, RFPL1, RBM48, CHTF8, ID2, MAGEC2, PTTG1, STT3A, G6PD, UQCC1, SYNE4, ZNF473, MTERF3, RFPL2, ZNF585B, HAP1, NOCT, PRELID2, GPRASP2, NFKBIA, ARMCX5-GPRASP2,
SH3KBP1, LRRK1, LTBP4, UTP11, FASTKD3, MGRN1, PDIA3, KRTAP10-3, LYPD4, ATN1, DBR1, SLC17A9, GOT2, CRTC2, DHRS3, DHRSX, EZHIP, STXBP3, CCDC25, POMC, ING3, LDOC1, EIF5AL1, EPPK1, SIGLEC11,
NUP133, DERA, KRTAP10-2, GET3, HBA2, FAM209A, PGLS, ENDOV, SBK3, SYSRN, IL17C, IGFALS, TCL1A, ALPI, BLOC1S3, RFPL4A, RASL11A, PLGRKT, EPS15L1, SDE2, RAB8A, BSDC1, OSBPL10, SVOPL, SMYD5,
HSPA1B, XTBD1, BICC1, SLC13A3, PER2, SMN2, EHMT1, TNFSF9, ZNF585A, PABPN1L, CTNNB1, EVPL, SECISBP2L, DDX5, YJU2, EHD1, STIL, PLXNB3, KLHL11, ZNF384, BORCS5, PTTG3P, UBOX5, SFN, IDE,
ESCO2, SIGLEC10, TRAF3IP2, DHX40, FRMD3, THBS1, KRTAP10-10, ARHGEF33, DERPC, PNPLA2, GMFB, DDX3X, WFS1, PES1, SERINC2, SFR1, PSMC3IP, SKP2, SMARCB1
